Organism: Mus musculus
Source: MSigDB 2026.2.Mm, Mammalian Phenotype Ontology

Members (33):
Scube3, Whamm, Scarb2, Pacsin2, Dnajc3, Lep, Lepr, Insr, Clcn5, Rbm4b, Slc5a1, Gdf15, Slc16a10, Hnf1a, Maf, Cacna1c, Gck, a, Slc5a2, Neurog3, Slc39a8, Or2y1g, Agpat1, Mlx, Hsf2,
Aqp7, Myh1, Mafa, Rhbdl2, Ins2, Sim1, Cdk4, Zfp219

Set: MP_ABNORMAL_URINE_GLUCOSE_LEVEL
any change in the amount of glucose in the urine
Exact source: MP:0001758
